Organism: Homo sapiens
Source: miEAA, NPInter mature

microRNAs (1):
- hsa-miR-485-3p

microRNA set: SPEG
